microRNA set: NKAPP1
Species: Homo sapiens
Database: miEAA, NPInter precursor

microRNAs (3):
hsa-mir-181c, hsa-mir-181d, hsa-mir-6807
